Compound: PD181785
Species: Homo sapiens
Database: Probes & Drugs

Targets (6):
- ADRA1A (adrenoceptor alpha 1A): biochemical pActivity 7.14
- ADRA1B (adrenoceptor alpha 1B): biochemical pActivity 7.14
- ADRA1D (adrenoceptor alpha 1D): biochemical pActivity 7.14
- ADRA2A (adrenoceptor alpha 2A): biochemical pActivity 8.06
- ADRA2B (adrenoceptor alpha 2B): biochemical pActivity 8.06
- ADRA2C (adrenoceptor alpha 2C): biochemical pActivity 8.06
